Organism: Mus musculus
Source: RegNetwork

Targets (66):
Atf7ip, Cavin1, Ccnh, Ccnt1, Cdk7, Ctdp1, Ddb1, Ddb2, Ell, Eloa, Elob, Eloc, Ercc2, Ercc5, Ercc6, Ercc8, Foxp3, Gtf2a1, Gtf2b, Gtf2e1, Gtf2f1, Gtf2f2, Gtf2h3, Gtf2h4, Mnat1,
Ncbp1, Ncbp2, Nelfb, Nelfe, Polr1a, Polr1b, Polr1c, Polr2b, Polr2d, Polr2e, Polr2f, Polr2g, Polr2h, Polr2i, Polr2j, Polr2k, Polr2l, Psmc5, Rad23b, Rngtt, Rnmt, Rpa1, Rpa2, Rpa3, Rrn3,
Smad1, Smad5, Smad9, Supt4a, Supt5, Taf1, Taf1b, Taf1c, Taf4, Taf6, Taf9, Tbp, Tcea1, Ttf1, Xab2, Xpc

Regulator: Ercc3 (excision repair cross-complementing rodent repair deficiency, complementation group 3)
